PPAN (Homo sapiens): relations recorded in curated interaction databases

PPAN interacts with ABT1 (BioGRID) [PMID 33961781]; ADARB1 (BioGRID) [PMID 33961781]; APEX1 (BioGRID) [PMID 34079125]; APP (BioGRID) [PMID 21244100, 21832049]; ATG16L1 (BioGRID) [PMID 30196744]; AURKAIP1 (IntAct/BioGRID) [PMID 29568061]; AURKB (IntAct/BioGRID) [PMID 32707033]; AXL (IntAct/BioGRID) [PMID 35384245]; BHLHA15 (IntAct/BioGRID) [PMID 28514442]; BRD4 (BioGRID) [PMID 31239290]; BRD7 (BioGRID) [PMID 30940648]; BRIX1 (IntAct/BioGRID) [PMID 28514442]; C1QBP (BioGRID) [PMID 32877691]; CAND1 (IntAct/BioGRID) [PMID 21145461]; CBX6 (BioGRID) [PMID 33961781]; CBX8 (IntAct/BioGRID) [PMID 21282530]; CCNF (BioGRID) [PMID 36114006]; CDC42 (BioGRID) [PMID 31871319]; CENPA (BioGRID) [PMID 34079125]; CHD4 (BioGRID) [PMID 28977666]; CIT (BioGRID) [PMID 31586073]; CNBP (IntAct/BioGRID) [PMID 28514442, 33961781]; COIL (BioGRID) [PMID 34079125]; CSNK2A1 (IntAct/BioGRID) [PMID 22113938]; CSNK2A2 (IntAct/BioGRID) [PMID 32707033].
PPAN interacts with CSNK2B (BioGRID) [PMID 35271311]; CUL1 (IntAct/BioGRID) [PMID 21145461]; CUL4B (BioGRID) [PMID 28225217]; CUL7 (BioGRID) [PMID 24711643]; DAXX (BioGRID) [PMID 33961781]; DDRGK1 (BioGRID) [PMID 32807901]; DDX18 (BioGRID) [PMID 24981860]; DDX21 (BioGRID) [PMID 33961781]; DDX23 (BioGRID) [PMID 34079125]; DDX24 (IntAct/BioGRID) [PMID 28514442, 33961781]; DDX27 (IntAct/BioGRID) [PMID 28514442, 33961781]; DDX39A (BioGRID) [PMID 32393512]; DDX54 (IntAct/BioGRID) [PMID 28514442]; DDX56 (IntAct/BioGRID) [PMID 28514442, 33961781]; DGCR8 (BioGRID) [PMID 33961781]; DHX30 (IntAct/BioGRID) [PMID 28514442]; DICER1 (BioGRID) [PMID 33961781]; DKC1 (IntAct/BioGRID) [PMID 28514442]; DOT1L (BioGRID) [PMID 35850772]; DPP4 (BioGRID) [PMID 34709727]; DRG1 (BioGRID) [PMID 35271311]; EIF2AK2 (IntAct/BioGRID) [PMID 32707033]; EIF3E (IntAct/BioGRID) [PMID 26496610]; EIF6 (BioGRID) [PMID 24778252, 34079125]; EMD (BioGRID) [PMID 34079125].
PPAN interacts with EP300 (BioGRID) [PMID 33742100]; ESR1 (IntAct/BioGRID) [PMID 31527615]; FAU (BioGRID) [PMID 33961781]; FGF8 (IntAct/BioGRID) [PMID 28514442]; FGFBP1 (BioGRID) [PMID 33961781]; FLT1 (IntAct/BioGRID) [PMID 35384245]; FLT3 (IntAct/BioGRID) [PMID 35384245]; FTL (BioGRID) [PMID 33961781]; FTSJ3 (BioGRID) [PMID 33961781]; FYTTD1 (BioGRID) [PMID 33961781]; GLYR1 (IntAct/BioGRID) [PMID 28514442, 33961781]; GNL2 (IntAct/BioGRID) [PMID 24981860, 28514442, 33961781]; GNL3 (IntAct/BioGRID) [PMID 28514442]; GPATCH4 (IntAct/BioGRID) [PMID 28514442]; GRSF1 (BioGRID) [PMID 32877691]; GTPBP4 (IntAct/BioGRID) [PMID 28514442]; GZF1 (IntAct/BioGRID) [PMID 28514442, 33961781]; H1-1 (BioGRID) [PMID 33961781]; H1-2 (IntAct/BioGRID) [PMID 28514442, 33961781]; H1-3 (BioGRID) [PMID 33961781]; H1-4 (IntAct/BioGRID) [PMID 28514442, 33961781]; H1-5 (BioGRID) [PMID 33961781]; H1-7 (BioGRID) [PMID 33961781]; H2AB2 (BioGRID) [PMID 33961781]; H2AB3 (BioGRID) [PMID 33961781].
PPAN interacts with H2AC11 (BioGRID) [PMID 33961781]; H2AC13 (BioGRID) [PMID 33961781]; H2AC15 (BioGRID) [PMID 33961781]; H2AC16 (BioGRID) [PMID 33961781]; H2AC17 (BioGRID) [PMID 33961781]; H2AC4 (BioGRID) [PMID 27248496]; H2AC8 (BioGRID) [PMID 27248496]; H2BC10 (BioGRID) [PMID 34079125]; H2BC3 (BioGRID) [PMID 27248496]; H2BC4 (BioGRID) [PMID 34079125]; H2BC5 (BioGRID) [PMID 24981860]; H2BC6 (BioGRID) [PMID 34079125]; H2BC7 (BioGRID) [PMID 34079125]; H2BC8 (BioGRID) [PMID 34079125]; H3-3A (BioGRID) [PMID 36089195]; H3-3B (BioGRID) [PMID 36089195]; H4C1 (BioGRID) [PMID 27248496]; H4C11 (BioGRID) [PMID 27248496]; H4C12 (BioGRID) [PMID 27248496]; H4C13 (BioGRID) [PMID 27248496]; H4C14 (BioGRID) [PMID 27248496]; H4C15 (BioGRID) [PMID 27248496]; H4C16 (BioGRID) [PMID 27248496]; H4C2 (BioGRID) [PMID 27248496]; H4C3 (BioGRID) [PMID 27248496].
PPAN interacts with H4C4 (BioGRID) [PMID 27248496]; H4C5 (BioGRID) [PMID 27248496]; H4C6 (BioGRID) [PMID 27248496]; H4C8 (BioGRID) [PMID 27248496]; H4C9 (BioGRID) [PMID 27248496]; HBP1 (BioGRID) [PMID 29911972]; HDAC11 (IntAct/BioGRID) [PMID 23752268]; HMGN4 (BioGRID) [PMID 33961781]; HP1BP3 (BioGRID) [PMID 33961781]; IFI16 (IntAct/BioGRID) [PMID 25665578, 25693804, 31665637]; IGF2BP3 (IntAct/BioGRID) [PMID 28514442]; IL17B (BioGRID) [PMID 33961781]; ILF2 (BioGRID) [PMID 26186194]; ISG20L2 (IntAct/BioGRID) [PMID 28514442]; JUN (IntAct) [PMID 25609649]; KCNK3 (IntAct) [PMID 36012204]; KIF14 (BioGRID) [PMID 31586073]; KIF20A (BioGRID) [PMID 31586073]; KIFC1 (BioGRID) [PMID 24981860]; KLF15 (IntAct/BioGRID) [PMID 35140242]; KLF6 (IntAct/BioGRID) [PMID 35140242]; KNOP1 (IntAct/BioGRID) [PMID 28514442, 33961781]; KPNA5 (IntAct) [PMID 22810585]; KRR1 (IntAct/BioGRID) [PMID 28514442, 33961781]; LARP1 (IntAct/BioGRID) [PMID 28514442].
PPAN interacts with LARP7 (BioGRID) [PMID 26725010]; LIN28A (IntAct/BioGRID) [PMID 24778252, 34816099]; LMNB1 (BioGRID) [PMID 34079125]; LRRK2 (IntAct) [PMID 31046837]; LYAR (IntAct/BioGRID) [PMID 17353931, 33961781]; MACROH2A2 (IntAct/BioGRID) [PMID 28514442]; MAFB (BioGRID) [PMID 31822558]; MAGEB2 (BioGRID) [PMID 33961781]; MAK16 (IntAct/BioGRID) [PMID 28514442]; MAP3K14 (IntAct/BioGRID) [PMID 32707033]; MAST1 (IntAct/BioGRID) [PMID 32707033]; MCM7 (IntAct) [PMID 23764002]; MDM2 (IntAct/BioGRID) [PMID 28514442]; MEN1 (BioGRID) [PMID 35850772]; MERTK (IntAct/BioGRID) [PMID 35384245]; MKI67 (IntAct/BioGRID) [PMID 26949251]; MNDA (IntAct/BioGRID) [PMID 25665578]; MOV10 (IntAct/BioGRID) [PMID 28514442]; MRPL13 (IntAct/BioGRID) [PMID 28514442]; MRPL3 (IntAct/BioGRID) [PMID 28514442]; MRPS10 (BioGRID) [PMID 33961781]; MRPS23 (IntAct/BioGRID) [PMID 28514442]; MRPS31 (IntAct/BioGRID) [PMID 28514442]; MRPS35 (IntAct/BioGRID) [PMID 28514442, 33961781]; MRPS7 (BioGRID) [PMID 33961781].
PPAN interacts with MYBBP1A (BioGRID) [PMID 33961781]; MYC (BioGRID) [PMID 35013218, 36424410]; MYCN (BioGRID) [PMID 35013218]; NCL (BioGRID) [PMID 27049334]; NEIL1 (BioGRID) [PMID 33961781]; NGRN (IntAct/BioGRID) [PMID 28514442]; NHSL3 (BioGRID) [PMID 33961781]; NIFK (IntAct/BioGRID) [PMID 26186194, 28514442, 34079125]; NMNAT1 (IntAct/BioGRID) [PMID 28514442, 33961781]; NOL10 (IntAct/BioGRID) [PMID 28514442]; NOL12 (IntAct/BioGRID) [PMID 26186194, 28514442]; NOP2 (BioGRID) [PMID 33961781]; NOP53 (BioGRID) [PMID 33961781]; NOP56 (IntAct/BioGRID) [PMID 12777385, 26496610, 34079125]; NPM1 (IntAct/BioGRID) [PMID 26186194, 28514442, 33961781]; NPM3 (BioGRID) [PMID 33961781]; NR2C2 (BioGRID) [PMID 30463901]; NR3C1 (BioGRID) [PMID 28611094]; NUFIP1 (IntAct/BioGRID) [PMID 28514442]; NVL (IntAct/BioGRID) [PMID 28514442, 33961781]; OBSL1 (BioGRID) [PMID 24711643]; PAGE4 (BioGRID) [PMID 32698014]; PAK1IP1 (IntAct/BioGRID) [PMID 28514442, 33961781]; PARD3 (BioGRID) [PMID 34079125]; PARP1 (BioGRID) [PMID 34079125].
PPAN interacts with PCBP1 (BioGRID) [PMID 27684187]; PDGFB (IntAct/BioGRID) [PMID 28514442]; PIK3CB (IntAct/BioGRID) [PMID 32707033]; PKHD1 (BioGRID) [PMID 34079125]; PLEKHO1 (IntAct/BioGRID) [PMID 28514442]; POLR1E (BioGRID) [PMID 34079125]; POLR1G (BioGRID) [PMID 34079125]; PPM1G (IntAct/BioGRID) [PMID 28514442, 33961781]; PRC1 (BioGRID) [PMID 31586073]; PRDM10 (IntAct/BioGRID) [PMID 28514442, 33961781]; PRKRA (BioGRID) [PMID 33961781]; PRR11 (IntAct/BioGRID) [PMID 26186194, 28514442, 33961781]; PSKH1 (IntAct/BioGRID) [PMID 32707033]; PTGES3 (BioGRID) [PMID 33961781]; PTK2 (IntAct/BioGRID) [PMID 32707033]; PUM3 (IntAct/BioGRID) [PMID 28514442, 33961781]; PURG (BioGRID) [PMID 33961781]; RAC2 (BioGRID) [PMID 31871319]; RAC3 (BioGRID) [PMID 31871319]; RACK1 (BioGRID) [PMID 35271311]; RAF1 (BioGRID) [PMID 36244648]; RARA (BioGRID) [PMID 26186194, 28514442, 33961781]; RB1 (IntAct/BioGRID) [PMID 28514442, 33961781]; RBM19 (BioGRID) [PMID 33961781]; RBM28 (BioGRID) [PMID 24981860, 33961781].
PPAN interacts with RBM34 (IntAct/BioGRID) [PMID 28514442]; RBM4 (IntAct/BioGRID) [PMID 28514442]; RBM4B (BioGRID) [PMID 33961781]; RC3H1 (BioGRID) [PMID 30209976]; RC3H2 (BioGRID) [PMID 30209976]; REPIN1 (BioGRID) [PMID 24981860]; REXO4 (IntAct/BioGRID) [PMID 24981860, 28514442, 33961781]; RHOA (BioGRID) [PMID 31871319]; RHOC (BioGRID) [PMID 31871319]; RIOK1 (BioGRID) [PMID 21081503]; RNF113A (BioGRID) [PMID 35819319]; RNF151 (BioGRID) [PMID 33961781]; RNF2 (BioGRID) [PMID 24457600]; RPL10 (BioGRID) [PMID 33961781]; RPL10A (BioGRID) [PMID 33961781]; RPL11 (BioGRID) [PMID 33961781]; RPL13 (BioGRID) [PMID 26186194, 33961781]; RPL13A (BioGRID) [PMID 33961781]; RPL14 (IntAct/BioGRID) [PMID 26186194, 28514442, 33961781]; RPL15 (BioGRID) [PMID 33961781]; RPL17 (BioGRID) [PMID 33961781]; RPL18 (IntAct/BioGRID) [PMID 28514442]; RPL18A (IntAct/BioGRID) [PMID 28514442, 33961781]; RPL19 (BioGRID) [PMID 33961781]; RPL23A (BioGRID) [PMID 33961781].
PPAN interacts with RPL26L1 (IntAct/BioGRID) [PMID 28514442, 33961781]; RPL28 (IntAct/BioGRID) [PMID 28514442, 33961781]; RPL3 (IntAct/BioGRID) [PMID 28514442, 33961781]; RPL30 (IntAct/BioGRID) [PMID 28514442, 33961781]; RPL31 (BioGRID) [PMID 33961781, 34079125]; RPL35 (BioGRID) [PMID 33961781]; RPL36 (BioGRID) [PMID 33961781]; RPL37A (IntAct/BioGRID) [PMID 28514442, 33961781]; RPL4 (BioGRID) [PMID 33961781]; RPL7A (BioGRID) [PMID 33961781]; RPL8 (BioGRID) [PMID 33961781]; RPLP0 (BioGRID) [PMID 33961781]; RPS10 (BioGRID) [PMID 33961781]; RPS13 (IntAct/BioGRID) [PMID 28514442]; RPS14 (IntAct/BioGRID) [PMID 28514442, 33961781]; RPS16 (BioGRID) [PMID 35271311]; RPS19 (BioGRID) [PMID 33961781]; RPS2 (BioGRID) [PMID 26186194, 33961781]; RPS24 (BioGRID) [PMID 34079125]; RPS3 (BioGRID) [PMID 33961781]; RPS3A (IntAct/BioGRID) [PMID 28514442]; RPS6 (IntAct/BioGRID) [PMID 29568061, 33961781]; RPS8 (BioGRID) [PMID 33961781]; RPSA (BioGRID) [PMID 33961781]; RPSA2 (BioGRID) [PMID 33961781].
PPAN interacts with RRP15 (IntAct/BioGRID) [PMID 28514442, 33961781]; RRP1B (IntAct) [PMID 20926688]; RRP8 (IntAct/BioGRID) [PMID 28514442, 33961781]; RRP9 (IntAct/BioGRID) [PMID 28514442]; RSL1D1 (BioGRID) [PMID 24981860]; RSL24D1 (IntAct/BioGRID) [PMID 28514442, 33961781]; RYBP (IntAct) [PMID 34316702]; SART3 (IntAct/BioGRID) [PMID 28514442]; SCARB2 (IntAct/BioGRID) [PMID 30833792]; SCYL3 (IntAct/BioGRID) [PMID 32707033]; SET (IntAct/BioGRID) [PMID 24981860]; SF3B1 (IntAct/BioGRID) [PMID 28514442]; SIRT6 (BioGRID) [PMID 34244565]; SMAD2 (IntAct) [PMID 20195357]; SMARCA5 (BioGRID) [PMID 24981860]; SMNDC1 (IntAct/BioGRID) [PMID 17353931]; SNIP1 (BioGRID) [PMID 30404004]; SNRNP70 (BioGRID) [PMID 29802200]; SOX15 (IntAct/BioGRID) [PMID 35140242]; SOX2 (IntAct/BioGRID) [PMID 35140242]; SRP14 (BioGRID) [PMID 33961781]; SRP68 (BioGRID) [PMID 35271311]; SRP9 (BioGRID) [PMID 35271311]; SRPK1 (IntAct/BioGRID) [PMID 32707033]; SRPK2 (IntAct/BioGRID) [PMID 32707033].
PPAN interacts with SRPK3 (IntAct/BioGRID) [PMID 32707033]; SRSF1 (BioGRID) [PMID 33961781]; SRSF5 (BioGRID) [PMID 33961781]; SRSF6 (BioGRID) [PMID 33961781]; STAU1 (IntAct/BioGRID) [PMID 28514442, 29395067, 33961781]; STAU2 (IntAct/BioGRID) [PMID 28514442, 33961781]; STRBP (IntAct/BioGRID) [PMID 28514442]; SURF6 (BioGRID) [PMID 33961781]; SYK (IntAct/BioGRID) [PMID 32707033]; TAF1D (IntAct/BioGRID) [PMID 19615732]; TARBP2 (IntAct/BioGRID) [PMID 28514442]; TCF25 (IntAct/BioGRID) [PMID 28514442, 33961781]; TENT4B (IntAct/BioGRID) [PMID 28514442, 33961781]; TFAM (BioGRID) [PMID 24981860]; TIMM23 (BioGRID) [PMID 31416196]; TIPARP (BioGRID) [PMID 35439318]; TLX2 (IntAct/BioGRID) [PMID 35140242]; TLX3 (IntAct/BioGRID) [PMID 35140242]; TRIM25 (BioGRID) [PMID 29117863]; TRIM67 (BioGRID) [PMID 36215168]; UBR5 (IntAct/BioGRID) [PMID 28514442]; UPF1 (IntAct/BioGRID) [PMID 28514442]; UTP23 (BioGRID) [PMID 33961781]; UTP25 (IntAct/BioGRID) [PMID 28514442, 33961781]; WDR46 (BioGRID) [PMID 24981860, 28514442].
PPAN interacts with WDR77 (BioGRID) [PMID 28977470]; WWP2 (BioGRID) [PMID 31048545]; XPC (IntAct) [PMID 34591642]; YBX2 (IntAct/BioGRID) [PMID 28514442, 33961781]; YBX3 (IntAct/BioGRID) [PMID 28514442]; ZBTB11 (BioGRID) [PMID 33961781]; ZBTB24 (IntAct/BioGRID) [PMID 28514442, 33961781]; ZBTB47 (BioGRID) [PMID 33961781]; ZBTB48 (IntAct/BioGRID) [PMID 28514442]; ZC3H10 (BioGRID) [PMID 33961781]; ZC3H18 (BioGRID) [PMID 29298432]; ZC3H3 (IntAct/BioGRID) [PMID 26186194, 28514442, 33961781]; ZC3HAV1 (IntAct/BioGRID) [PMID 28514442]; ZCCHC7 (IntAct/BioGRID) [PMID 28514442, 33961781]; ZFP62 (IntAct/BioGRID) [PMID 28514442, 33961781]; ZNF16 (IntAct/BioGRID) [PMID 28514442, 33961781]; ZNF184 (IntAct/BioGRID) [PMID 28514442, 33961781]; ZNF2 (IntAct/BioGRID) [PMID 28514442]; ZNF22 (IntAct/BioGRID) [PMID 28514442, 33961781]; ZNF317 (IntAct/BioGRID) [PMID 28514442, 33961781]; ZNF330 (BioGRID) [PMID 34079125]; ZNF346 (BioGRID) [PMID 33961781]; ZNF354A (IntAct/BioGRID) [PMID 28514442, 33961781]; ZNF48 (BioGRID) [PMID 33961781]; ZNF496 (IntAct/BioGRID) [PMID 28514442, 33961781].
PPAN interacts with ZNF512 (IntAct/BioGRID) [PMID 28514442]; ZNF574 (IntAct/BioGRID) [PMID 28514442, 33961781]; ZNF644 (IntAct/BioGRID) [PMID 28514442, 33961781]; ZNF668 (BioGRID) [PMID 33961781]; ZNF770 (IntAct/BioGRID) [PMID 28514442, 33961781]; ZNF771 (IntAct/BioGRID) [PMID 28514442, 33961781]; ZRANB1 (BioGRID) [PMID 35944360]; ZSCAN25 (IntAct/BioGRID) [PMID 28514442].